Cell type: Tissue resident memory CD8+ T cell, Airway
Species: Homo sapiens
Database: CellMarker 2.0
Papers: Longitudinal profiling of respiratory and systemic immune responses reveals myeloid cell-driven lung inflammation in severe COVID-19. Immunity 2021 (PMID 33765436)
Tissue: Airway
Condition: normal

Marker genes (3):
- CD8A (CD8 subunit alpha): reported as CD8; experiment (PMID 33765436)
- CD69 (CD69 molecule): experiment (PMID 33765436)
- CXCR5 (C-X-C motif chemokine receptor 5): experiment (PMID 33765436)
